DG(22:1n9/0:0/22:5n6)
Homo sapiens, Harmonizome dataset HMDB Metabolites of Enzymes

Link: http://www.hmdb.ca/metabolites/HMDB56260
Set type: metabolite
Association: protein-metabolite associations by manual literature curation
Measurement: association by literature curation

Genes (108):
- AGK (acylglycerol kinase)
- AKAP13 (A-kinase anchoring protein 13)
- ARAF (A-Raf proto-oncogene, serine/threonine kinase)
- ARHGAP29 (Rho GTPase activating protein 29)
- ARHGAP45 (Rho GTPase activating protein 45)
- ARHGEF2 (Rho/Rac guanine nucleotide exchange factor 2)
- ARHGEF28 (Rho guanine nucleotide exchange factor 28)
- AWAT1 (acyl-CoA wax alcohol acyltransferase 1)
- AWAT2 (acyl-CoA wax alcohol acyltransferase 2)
- BRAF (B-Raf proto-oncogene, serine/threonine kinase)
- CDC42BPA (CDC42 binding protein kinase alpha)
- CDC42BPB (CDC42 binding protein kinase beta)
- CDC42BPG (CDC42 binding protein kinase gamma)
- CDIPT (CDP-diacylglycerol--inositol 3-phosphatidyltransferase)
- CDS1 (CDP-diacylglycerol synthase 1)
- CDS2 (CDP-diacylglycerol synthase 2)
- CEL (carboxyl ester lipase)
- CHPT1 (choline phosphotransferase 1)
- CIT (citron rho-interacting serine/threonine kinase)
- DAGLA (diacylglycerol lipase alpha)
- DAGLB (diacylglycerol lipase beta)
- DEF8 (differentially expressed in FDCP 8 homolog)
- DGAT1 (diacylglycerol O-acyltransferase 1)
- DGAT2 (diacylglycerol O-acyltransferase 2)
- DGAT2L6 (diacylglycerol O-acyltransferase 2 like 6)
- DGKA (diacylglycerol kinase alpha)
- DGKB (diacylglycerol kinase beta)
- DGKD (diacylglycerol kinase delta)
- DGKE (diacylglycerol kinase epsilon)
- DGKG (diacylglycerol kinase gamma)
- DGKH (diacylglycerol kinase eta)
- DGKI (diacylglycerol kinase iota)
- DGKK (diacylglycerol kinase kappa)
- DGKQ (diacylglycerol kinase theta)
- GAL3ST1 (galactose-3-O-sulfotransferase 1)
- GMIP (GEM interacting protein)
- KSR1 (kinase suppressor of ras 1)
- KSR2 (kinase suppressor of ras 2)
- LIPC (lipase C, hepatic type)
- LIPE (lipase E, hormone sensitive type)
- LIPF (lipase F, gastric type)
- LIPG (lipase G, endothelial type)
- LPL (lipoprotein lipase)
- MOGAT1 (monoacylglycerol O-acyltransferase 1)
- MOGAT2 (monoacylglycerol O-acyltransferase 2)
- MOGAT3 (monoacylglycerol O-acyltransferase 3)
- MYO9B (myosin IXB)
- PCYT1A (phosphate cytidylyltransferase 1A, choline)
- PGS1 (phosphatidylglycerophosphate synthase 1)
- PITPNM1 (phosphatidylinositol transfer protein membrane associated 1)
- PLCB1 (phospholipase C beta 1)
- PLCB2 (phospholipase C beta 2)
- PLCB3 (phospholipase C beta 3)
- PLCB4 (phospholipase C beta 4)
- PLCD1 (phospholipase C delta 1)
- PLCD3 (phospholipase C delta 3)
- PLCD4 (phospholipase C delta 4)
- PLCE1 (phospholipase C epsilon 1)
- PLCG1 (phospholipase C gamma 1)
- PLCG2 (phospholipase C gamma 2)
- PLCH1 (phospholipase C eta 1)
- PLCH2 (phospholipase C eta 2)
- PLCZ1 (phospholipase C zeta 1)
- PLEKHM1 (pleckstrin homology and RUN domain containing M1)
- PLEKHM3 (pleckstrin homology domain containing M3)
- PLPP1 (phospholipid phosphatase 1)
- PLPP2 (phospholipid phosphatase 2)
- PLPP3 (phospholipid phosphatase 3)
- PNLIP (pancreatic lipase)
- PNLIPRP1 (pancreatic lipase related protein 1)
- PNLIPRP2 (pancreatic lipase related protein 2 (gene/pseudogene))
- PNLIPRP3 (pancreatic lipase related protein 3)
- PNPLA2 (patatin like domain 2, triacylglycerol lipase)
- PNPLA3 (patatin like domain 3, 1-acylglycerol-3-phosphate O-acyltransferase)
- PNPLA4 (patatin like domain 4, phospholipase and triacylglycerol lipase)
- PRKCA (protein kinase C alpha)
- PRKCB (protein kinase C beta)
- PRKCD (protein kinase C delta)
- PRKCE (protein kinase C epsilon)
- PRKCG (protein kinase C gamma)
- PRKCH (protein kinase C eta)
- PRKCI (protein kinase C iota)
- PRKCQ (protein kinase C theta)
- PRKCZ (protein kinase C zeta)
- PRKD1 (protein kinase D1)
- PRKD2 (protein kinase D2)
- PRKD3 (protein kinase D3)
- RAF1 (Raf-1 proto-oncogene, serine/threonine kinase)
- RAPGEF2 (Rap guanine nucleotide exchange factor 2)
- RASGRP1 (RAS guanyl releasing protein 1)
- RASGRP2 (RAS guanyl releasing protein 2)
- RASGRP4 (RAS guanyl releasing protein 4)
- RASSF1 (Ras association domain family member 1)
- ROCK1 (Rho associated coiled-coil containing protein kinase 1)
- ROCK2 (Rho associated coiled-coil containing protein kinase 2)
- SGMS1 (sphingomyelin synthase 1)
- SGMS2 (sphingomyelin synthase 2)
- SLC27A1 (solute carrier family 27 member 1)
- STAC3 (SH3 and cysteine rich domain 3)
- TNS2 (tensin 2)
- TRPC3 (transient receptor potential cation channel subfamily C member 3)
- TRPC6 (transient receptor potential cation channel subfamily C member 6)
- TRPC7 (transient receptor potential cation channel subfamily C member 7)
- UNC13A (unc-13 homolog A)
- UNC13B (unc-13 homolog B)
- UNC13C (unc-13 homolog C)
- VAV2 (vav guanine nucleotide exchange factor 2)
- VAV3 (vav guanine nucleotide exchange factor 3)
